Organism: Homo sapiens
Source: miEAA, miRTarBase mature

microRNAs (1):
hsa-miR-335-5p

microRNA set: BFSP2
